microRNA set: regulation of transcription involved in G2/M transition of mitotic cell cycle
Species: Mus musculus
Database: miEAA, miRPathDB GO Biological process mature

microRNAs (2):
- mmu-miR-509-5p
- mmu-miR-713
